# Thrombocytopenia 10

Organism: Homo sapiens
Source: Rat Genome Database disease ontology annotations
Evidence codes: IAGP association of genotype and phenotype

An autosomal recessive disorder characterized by decreased numbers of platelets apparent from birth or early childhood. Caused by compound heterozygous mutation in the PTPRJ gene on chromosome 11p11.

Genes annotated directly (1):
- PTPRJ (protein tyrosine phosphatase receptor type J): IAGP from ClinVar; IAGP from OMIM

Identifier: DOID:9008451
Synonyms: THC10; Thrombocytopenia, autosomal recessive, 10
Parent terms: is a thrombocytopenia
